cellular response to fluid shear stress
Homo sapiens, Harmonizome dataset GO Biological Process Annotations 2025

Any process that results in a change in state or activity of a cell (in terms of movement, secretion, enzyme production, gene expression, etc.) as a result of a fluid shear stress stimulus. Fluid shear stress is the force acting on an object in a system where the fluid is moving across a solid surface. (Gene Ontology, GO_0071498)

Link: http://amigo.geneontology.org/amigo/term/GO:0071498
Set type: biological process
Association: gene-biological process associations from curated gene annotations
Measurement: association by literature curation

Genes (13):
KLF4, HDAC3, MEF2C, HAS2, MAP2K5, PRKD2, ASS1, MTSS1, SREBF2, MAPK7, NFE2L2, KLF2, XBP1
